# AZD8154

Organism: Homo sapiens
Source: Probes & Drugs

Targets (9):
- PIK3CB (phosphatidylinositol-4,5-bisphosphate 3-kinase catalytic subunit beta): inhibitor; biochemical pActivity 5.87
- PIK3CD (phosphatidylinositol-4,5-bisphosphate 3-kinase catalytic subunit delta): inhibitor; biochemical pActivity 9.15
- PIK3C2A (phosphatidylinositol-4-phosphate 3-kinase catalytic subunit type 2 alpha): biochemical pActivity 5.4
- PIK3CA (phosphatidylinositol-4,5-bisphosphate 3-kinase catalytic subunit alpha): inhibitor; biochemical pActivity 7.26
- PI4KB (phosphatidylinositol 4-kinase beta): biochemical pActivity 5.5
- PIK3C3 (phosphatidylinositol 3-kinase catalytic subunit type 3): biochemical pActivity 6.3
- PIK3CG (phosphatidylinositol-4,5-bisphosphate 3-kinase catalytic subunit gamma): inhibitor; biochemical pActivity 9.05
- PIK3C2B (phosphatidylinositol-4-phosphate 3-kinase catalytic subunit type 2 beta): biochemical pActivity 8.5
- PIK3C2G (phosphatidylinositol-4-phosphate 3-kinase catalytic subunit type 2 gamma): biochemical pActivity 7.2
